Disease: TARP syndrome
Species: Homo sapiens
Database: GenCC gene-disease validity submissions
Identifier: MONDO:0010711

Genes (1):
- RBM10 (RNA binding motif protein 10): strong (x-linked, Labcorp Genetics (formerly Invitae)) PMID:20451169 PMID:24259342; strong (x-linked, G2P) PMID:5410571 PMID:20451169; strong (x-linked, PanelApp Australia) PMID:20451169 PMID:24259342; definitive (x-linked, ClinGen) PMID:20451169 PMID:21910224; 1 more
